# PD134444

Organism: Homo sapiens
Source: Probes & Drugs

Targets (15):
- TUBA1A (tubulin alpha 1a): biochemical pActivity 5.3
- TUBA1B (tubulin alpha 1b): biochemical pActivity 5.3
- TUBA1C (tubulin alpha 1c): biochemical pActivity 5.3
- TUBA3C (tubulin alpha 3c): biochemical pActivity 5.3
- TUBA3E (tubulin alpha 3e): biochemical pActivity 5.3
- TUBA4A (tubulin alpha 4a): biochemical pActivity 5.3
- TUBB (tubulin beta class I): biochemical pActivity 5.3
- TUBB1 (tubulin beta 1 class VI): biochemical pActivity 5.3
- TUBB2A (tubulin beta 2A class IIa): biochemical pActivity 5.3
- TUBB2B (tubulin beta 2B class IIb): biochemical pActivity 5.3
- TUBB3 (tubulin beta 3 class III): biochemical pActivity 5.3
- TUBB4A (tubulin beta 4A class IVa): biochemical pActivity 5.3
- TUBB4B (tubulin beta 4B class IVb): biochemical pActivity 5.3
- TUBB6 (tubulin beta 6 class V): biochemical pActivity 5.3
- TUBB8 (tubulin beta 8 class VIII): biochemical pActivity 5.3
